embryonic cleavage
Mus musculus, Gene Ontology annotations

The first few specialized divisions of an activated animal egg.

Identifier: GO:0040016
Parent terms: is a cell division; part of embryo development
Aspect: biological process
Evidence codes: IBA biological aspect of ancestor; IDA direct assay; IMP mutant phenotype

Genes annotated directly (9):
- Tpra1 (transmembrane protein, adipocyte asscociated 1): acts upstream of or within, IMP PMID:18459117
- Top1 (topoisomerase (DNA) I): acts upstream of or within, IMP PMID:8943335
- Pik3cb (phosphatidylinositol-4,5-bisphosphate 3-kinase catalytic subunit beta): acts upstream of or within, IMP PMID:11919689
- Nr5a2 (nuclear receptor subfamily 5, group A, member 2): involved in, IMP PMID:15831456
- Cul3 (cullin 3): involved in, IMP PMID:22358839
- Padi6 (peptidyl arginine deiminase, type VI): involved in, IDA PMID:16137333
- Top2a (topoisomerase (DNA) II alpha): acts upstream of or within, IMP PMID:11835580
- Ercc2 (excision repair cross-complementing rodent repair deficiency, complementation group 2): acts upstream of or within, IMP PMID:9426063
- Dppa3 (developmental pluripotency-associated 3): acts upstream of or within, IMP PMID:15018652 | involved in, IBA
